Relations of Homo sapiens CYB561D2 in curated interaction databases, through Pathway Commons

CYB561D2 interacts with APP (BioGRID) [PMID 21832049]; ARL13B (IntAct/BioGRID) [PMID 32296183]; CD79A (IntAct/BioGRID) [PMID 32296183]; CLDN7 (IntAct/BioGRID) [PMID 32296183]; CLEC14A (IntAct/BioGRID) [PMID 32296183]; CLNK (IntAct/BioGRID) [PMID 25814554]; COQ9 (IntAct/BioGRID) [PMID 32296183]; CREB3L1 (IntAct/BioGRID) [PMID 32296183]; ERGIC3 (IntAct/BioGRID) [PMID 32296183]; FAM209A (IntAct/BioGRID) [PMID 32296183]; GPX8 (IntAct/BioGRID) [PMID 32296183]; HNF4A (BIND) [PMID 14988562]; LMNA (BioGRID) [PMID 24623722]; MAX (BIND) [PMID 12808131]; MYC (BIND) [PMID 12808131]; NTHL1 (BioGRID) [PMID 33961781]; PDE4A (IntAct/BioGRID) [PMID 32296183]; PGRMC2 (IntAct/BioGRID) [PMID 32296183]; PSCA (BioGRID) [PMID 32296183]; PTPN5 (IntAct/BioGRID) [PMID 32296183]; RMDN3 (IntAct/BioGRID) [PMID 32296183]; SLC18A1 (IntAct/BioGRID) [PMID 32296183]; SLC30A2 (IntAct/BioGRID) [PMID 32296183]; SLC44A1 (BioGRID) [PMID 33961781]; TAF1 (BIND) [PMID 12808131].
CYB561D2 interacts with TMEM154 (IntAct/BioGRID) [PMID 32296183]; TMEM45B (IntAct/BioGRID) [PMID 32296183]; TNFRSF10B (BioGRID) [PMID 33961781]; TOP3B (BioGRID) [PMID 35748872]; UNC119 (IntAct/BioGRID/HPRD) [PMID 16169070].